Mouse 139 L2 IT ENTl
Mus musculus, Enrichr library Allen Brain Atlas 10x scRNA 2021

Set type: marker genes of a cell type
Resource: https://portal.brain-map.org/

Up-regulated or higher (74):
- Tmem35a (transmembrane protein 35A)
- Lcorl (ligand dependent nuclear receptor corepressor-like)
- Ccdc107 (coiled-coil domain containing 107)
- Lyrm4 (LYR motif containing 4)
- Limd2 (LIM domain containing 2)
- Pcdh1 (protocadherin 1)
- Ap2s1 (adaptor-related protein complex 2, sigma 1 subunit)
- Nipal3 (NIPA-like domain containing 3)
- Klf6 (Kruppel-like transcription factor 6)
- Mrps28 (mitochondrial ribosomal protein S28)
- Smyd2 (SET and MYND domain containing 2)
- Aldh3a2 (aldehyde dehydrogenase family 3, subfamily A2)
- Fam3c (FAM3 metabolism regulating signaling molecule C)
- Foxo1 (forkhead box O1)
- Apaf1 (apoptotic peptidase activating factor 1)
- Vldlr (very low density lipoprotein receptor)
- Lrrfip2 (leucine rich repeat (in FLII) interacting protein 2)
- Hnrnph2 (heterogeneous nuclear ribonucleoprotein H2)
- Gatb (glutamyl-tRNA amidotransferase subunit B)
- Zfyve28 (zinc finger, FYVE domain containing 28)
- Sanbr (SANT and BTB domain regulator of CSR)
- Syndig1l (synapse differentiation inducing 1 like)
- A830036E02Rik (RIKEN cDNA A830036E02 gene)
- Rnf141 (ring finger protein 141)
- Slc16a7 (solute carrier family 16 (monocarboxylic acid transporters), member 7)
- Acvr2a (activin receptor IIA)
- Efnb2 (ephrin B2)
- Nectin1 (nectin cell adhesion molecule 1)
- Agfg1 (ArfGAP with FG repeats 1)
- Cyp4x1 (cytochrome P450, family 4, subfamily x, polypeptide 1)
- Rnf217 (ring finger protein 217)
- Sdccag8 (serologically defined colon cancer antigen 8)
- Msmo1 (methylsterol monoxygenase 1)
- Sema3a (sema domain, immunoglobulin domain (Ig), short basic domain, secreted, (semaphorin) 3A)
- Fbxo34 (F-box protein 34)
- Tmem132e (transmembrane protein 132E)
- B3galnt1 (UDP-GalNAc:betaGlcNAc beta 1,3-galactosaminyltransferase, polypeptide 1)
- Wdr44 (WD repeat domain 44)
- Ap3m2 (adaptor-related protein complex 3, mu 2 subunit)
- Rab40b (Rab40B, member RAS oncogene family)
- Epha10 (Eph receptor A10)
- Plxnc1 (plexin C1)
- Hrk (harakiri, BCL2 interacting protein (contains only BH3 domain))
- Pkib (protein kinase inhibitor beta, cAMP dependent, testis specific)
- Prkar2b (protein kinase, cAMP dependent regulatory, type II beta)
- Lhx2 (LIM homeobox protein 2)
- Mgst3 (microsomal glutathione S-transferase 3)
- Mat2b (methionine adenosyltransferase 2 non-catalytic beta subunit methionine)
- Zdhhc22 (zinc finger, DHHC-type containing 22)
- Ube2e3 (ubiquitin-conjugating enzyme E2E 3)
- Hspa2 (heat shock protein family A (Hsp70) member 2)
- Ranbp1 (RAN binding protein 1)
- Rasa3 (RAS p21 protein activator 3)
- Ackr1 (atypical chemokine receptor 1)
- Sfxn3 (sideroflexin 3)
- Tmem160 (transmembrane protein 160)
- Ypel2 (yippee like 2)
- Kctd17 (potassium channel tetramerisation domain containing 17)
- Gtf2ird1 (general transcription factor II I repeat domain-containing 1)
- Sh3kbp1 (SH3-domain kinase binding protein 1)
- Krt12 (keratin 12)
- Fars2 (phenylalanine-tRNA synthetase 2, mitochondrial)
- Extl3 (exostosin-like glycosyltransferase 3)
- Pgap1 (post-GPI attachment to proteins 1)
- Slc6a7 (solute carrier family 6 (neurotransmitter transporter, L-proline), member 7)
- Eno1 (enolase 1, alpha non-neuron)
- Mapk3 (mitogen-activated protein kinase 3)
- Lrrtm1 (leucine rich repeat transmembrane neuronal 1)
- Rexo2 (RNA exonuclease 2)
- Miga1 (mitoguardin 1)
- Boc (BOC cell adhesion associated, oncogene regulated)
- Gprin1 (G protein-regulated inducer of neurite outgrowth 1)
- Ift122 (intraflagellar transport 122)
- Neo1 (neogenin)

Down-regulated or lower (20):
- Rbfox1 (RNA binding protein, fox-1 homolog (C. elegans) 1)
- Gria3 (glutamate receptor, ionotropic, AMPA3 (alpha 3))
- Dlc1 (deleted in liver cancer 1)
- Slc35f1 (solute carrier family 35, member F1)
- Cacna2d3 (calcium channel, voltage-dependent, alpha2/delta subunit 3)
- Satb2 (special AT-rich sequence binding protein 2)
- Nfix (nuclear factor I/X)
- Mtus2 (microtubule associated tumor suppressor candidate 2)
- Ryr2 (ryanodine receptor 2, cardiac)
- Sntg1 (syntrophin, gamma 1)
- Thrb (thyroid hormone receptor beta)
- Zmat4 (zinc finger, matrin type 4)
- Arhgap5 (Rho GTPase activating protein 5)
- Nol4 (nucleolar protein 4)
- Arhgap26 (Rho GTPase activating protein 26)
- Elmod1 (ELMO/CED-12 domain containing 1)
- Spock1 (sparc/osteonectin, cwcv and kazal-like domains proteoglycan 1)
- Frmpd4 (FERM and PDZ domain containing 4)
- Kctd16 (potassium channel tetramerisation domain containing 16)
- Pde4d (phosphodiesterase 4D, cAMP specific)
